# spectrin-associated cytoskeleton (GO:0014731)

Organism: Homo sapiens
Source: miEAA, GO Annotations indirect mature

microRNAs (149):
- hsa-let-7a-5p
- hsa-let-7e-5p
- hsa-miR-1-3p
- hsa-miR-1204
- hsa-miR-1228-3p
- hsa-miR-1236-3p
- hsa-miR-124-3p
- hsa-miR-1247-3p
- hsa-miR-1249-5p
- hsa-miR-125b-2-3p
- hsa-miR-1268a
- hsa-miR-1268b
- hsa-miR-1275
- hsa-miR-1292-3p
- hsa-miR-1299
- hsa-miR-1301-3p
- hsa-miR-140-3p
- hsa-miR-145-5p
- hsa-miR-148b-3p
- hsa-miR-149-5p
- hsa-miR-155-3p
- hsa-miR-15a-3p
- hsa-miR-1908-3p
- hsa-miR-1914-3p
- hsa-miR-192-5p
- hsa-miR-193b-3p
- hsa-miR-195-5p
- hsa-miR-196a-3p
- hsa-miR-202-3p
- hsa-miR-206
- hsa-miR-2115-5p
- hsa-miR-215-5p
- hsa-miR-216b-3p
- hsa-miR-218-5p
- hsa-miR-2392
- hsa-miR-23b-3p
- hsa-miR-24-3p
- hsa-miR-26a-5p
- hsa-miR-30a-5p
- hsa-miR-30b-5p
- hsa-miR-30c-5p
- hsa-miR-30d-5p
- hsa-miR-30e-5p
- hsa-miR-3127-5p
- hsa-miR-320a-3p
- hsa-miR-320b
- hsa-miR-331-3p
- hsa-miR-335-5p
- hsa-miR-342-3p
- hsa-miR-34a-5p
- hsa-miR-3605-5p
- hsa-miR-3616-5p
- hsa-miR-3617-5p
- hsa-miR-3685
- hsa-miR-3689d
- hsa-miR-376c-3p
- hsa-miR-3918
- hsa-miR-423-3p
- hsa-miR-423-5p
- hsa-miR-4252
- hsa-miR-4267
- hsa-miR-4284
- hsa-miR-4436b-5p
- hsa-miR-4453
- hsa-miR-4457
- hsa-miR-4525
- hsa-miR-4529-5p
- hsa-miR-4534
- hsa-miR-4537
- hsa-miR-4538
- hsa-miR-4635
- hsa-miR-4665-3p
- hsa-miR-4665-5p
- hsa-miR-4684-5p
- hsa-miR-4691-5p
- hsa-miR-4709-3p
- hsa-miR-4723-5p
- hsa-miR-4727-5p
- hsa-miR-4731-3p
- hsa-miR-4769-3p
- hsa-miR-4793-3p
- hsa-miR-4795-5p
- hsa-miR-4801
- hsa-miR-4802-5p
- hsa-miR-483-3p
- hsa-miR-484
- hsa-miR-5001-3p
- hsa-miR-5010-5p
- hsa-miR-503-5p
- hsa-miR-508-5p
- hsa-miR-513b-5p
- hsa-miR-5194
- hsa-miR-544a
- hsa-miR-5587-3p
- hsa-miR-5698
- hsa-miR-573
- hsa-miR-589-3p
- hsa-miR-597-5p
- hsa-miR-598-5p
- hsa-miR-603
- hsa-miR-6079
- hsa-miR-6128
- hsa-miR-613
- hsa-miR-615-3p
- hsa-miR-618
- hsa-miR-625-5p
- hsa-miR-635
- hsa-miR-641
- hsa-miR-6509-3p
- hsa-miR-6515-5p
- hsa-miR-663b
- hsa-miR-671-5p
- hsa-miR-6720-5p
- hsa-miR-6732-5p
- hsa-miR-6738-3p
- hsa-miR-6738-5p
- hsa-miR-6747-5p
- hsa-miR-6752-5p
- hsa-miR-6774-5p
- hsa-miR-6777-3p
- hsa-miR-6779-3p
- hsa-miR-6782-5p
- hsa-miR-6792-3p
- hsa-miR-6797-5p
- hsa-miR-6817-5p
- hsa-miR-6821-5p
- hsa-miR-6825-5p
- hsa-miR-6828-5p
- hsa-miR-6840-5p
- hsa-miR-6842-5p
- hsa-miR-6851-5p
- hsa-miR-6870-5p
- hsa-miR-6894-5p
- hsa-miR-7106-5p
- hsa-miR-7110-5p
- hsa-miR-7111-5p
- hsa-miR-766-3p
- hsa-miR-7703
- hsa-miR-7847-3p
- hsa-miR-8082
- hsa-miR-8088
- hsa-miR-8485
- hsa-miR-874-5p
- hsa-miR-875-3p
- hsa-miR-877-3p
- hsa-miR-9-5p
- hsa-miR-93-3p
- hsa-miR-93-5p
- hsa-miR-942-5p
